Organism: Homo sapiens
Source: Human Phenotype Ontology gene annotations

Genes with this phenotype in their diseases (6):
- B4GALT7 (beta-1,4-galactosyltransferase 7): Ehlers-Danlos syndrome, spondylodysplastic type, 1 (OMIM:130070)
- MTM1 (myotubularin 1): X-linked myotubular myopathy (OMIM:310400)
- PPP1R15B (protein phosphatase 1 regulatory subunit 15B): Primary microcephaly-mild intellectual disability-young-onset diabetes syndrome (ORPHA:391408, occasional)
- SMS (spermine synthase): X-linked intellectual disability, Snyder type (ORPHA:3063, frequent)
- TRMT10A (tRNA methyltransferase 10A): Primary microcephaly-mild intellectual disability-young-onset diabetes syndrome (ORPHA:391408, occasional)
- VPS13B (vacuolar protein sorting 13 homolog B): Cohen syndrome (ORPHA:193, very frequent)

Phenotype: Slender toe
Toes that are disproportionately narrow (reduced girth) for the hand/foot size or build of the individual.
Identifier: HP:0011308
Synonyms: Narrow toe
Parent terms: is a Abnormal toe morphology
